Organism: Homo sapiens
Source: MSigDB 2026.2.Hs, Human Phenotype Ontology

Members (44):
PTCH1, RUNX2, GTF2IRD1, BRD4, GTF2IRD2, FKBP6, PPP1R15B, TBL2, TRPV4, BAZ1B, BUD23, CBFB, DNAJC30, LMNA, CUL4B, EIF4H, PIEZO2, PAX1, SPRTN, GABRA3, METTL27, OTUD6B, MLXIPL, EYA1, TMEM270,
CHRNG, TBX5, LIMK1, FIG4, IRX5, STX1A, RFC2, NAA10, GTF2I, NCF1, CHD7, ELN, CLIP2, EFNB1, TRMT10A, VPS37D, ATP7A, LMBRD2, BCOR

Gene list: HP_DOWN_SLOPING_SHOULDER
Down-sloping shoulder. Low set, steeply sloping shoulders. [https://orcid.org/0000-0002-0736-9199]
Exact source: HP:0200021
